# extracellular space (GO:0005615)

Organism: Mus musculus
Source: miEAA, GO Annotations indirect mature

microRNAs (562):
mmu-let-7a-5p, mmu-let-7b-5p, mmu-let-7c-5p, mmu-let-7d-5p, mmu-let-7e-5p, mmu-let-7f-5p, mmu-let-7g-5p, mmu-let-7i-5p, mmu-miR-100-5p, mmu-miR-101a-3p, mmu-miR-101b-3p, mmu-miR-105, mmu-miR-106a-5p, mmu-miR-106b-5p, mmu-miR-10a-5p, mmu-miR-10b-5p, mmu-miR-1187, mmu-miR-1188-5p, mmu-miR-1191a, mmu-miR-1192, mmu-miR-1193-3p, mmu-miR-1194, mmu-miR-1195, mmu-miR-1197-3p, mmu-miR-1198-5p,
mmu-miR-1199-5p, mmu-miR-122-5p, mmu-miR-1224-5p, mmu-miR-124-3p, mmu-miR-124-5p, mmu-miR-1251-5p, mmu-miR-125a-5p, mmu-miR-125b-2-3p, mmu-miR-125b-5p, mmu-miR-1264-3p, mmu-miR-1264-5p, mmu-miR-126a-3p, mmu-miR-126a-5p, mmu-miR-127-3p, mmu-miR-128-3p, mmu-miR-129-1-3p, mmu-miR-129-2-3p, mmu-miR-129-5p, mmu-miR-1298-5p, mmu-miR-130a-3p, mmu-miR-130b-3p, mmu-miR-132-3p, mmu-miR-133a-3p, mmu-miR-133b-3p, mmu-miR-134-5p,
mmu-miR-135a-5p, mmu-miR-135b-5p, mmu-miR-136-5p, mmu-miR-139-5p, mmu-miR-140-3p, mmu-miR-140-5p, mmu-miR-141-3p, mmu-miR-142a-3p, mmu-miR-142a-5p, mmu-miR-143-3p, mmu-miR-144-3p, mmu-miR-145a-5p, mmu-miR-146a-5p, mmu-miR-148a-3p, mmu-miR-148b-3p, mmu-miR-149-5p, mmu-miR-150-5p, mmu-miR-151-3p, mmu-miR-151-5p, mmu-miR-152-3p, mmu-miR-153-3p, mmu-miR-154-5p, mmu-miR-155-5p, mmu-miR-15a-5p, mmu-miR-15b-5p,
mmu-miR-16-5p, mmu-miR-17-3p, mmu-miR-17-5p, mmu-miR-181a-5p, mmu-miR-181b-5p, mmu-miR-181c-5p, mmu-miR-181d-5p, mmu-miR-1839-5p, mmu-miR-1843a-5p, mmu-miR-1843b-5p, mmu-miR-185-5p, mmu-miR-186-5p, mmu-miR-1892, mmu-miR-1894-3p, mmu-miR-1894-5p, mmu-miR-1896, mmu-miR-1897-3p, mmu-miR-1897-5p, mmu-miR-1898, mmu-miR-18a-5p, mmu-miR-1903, mmu-miR-1904, mmu-miR-1905, mmu-miR-1907, mmu-miR-190a-5p,
mmu-miR-1912-3p, mmu-miR-1927, mmu-miR-1928, mmu-miR-1929-5p, mmu-miR-1930-5p, mmu-miR-1931, mmu-miR-1933-5p, mmu-miR-1934-5p, mmu-miR-1936, mmu-miR-1938, mmu-miR-193a-3p, mmu-miR-193b-3p, mmu-miR-194-5p, mmu-miR-1941-3p, mmu-miR-1941-5p, mmu-miR-1943-5p, mmu-miR-1946a, mmu-miR-1946b, mmu-miR-1947-5p, mmu-miR-1950, mmu-miR-1952, mmu-miR-1953, mmu-miR-1955-5p, mmu-miR-1958, mmu-miR-195a-5p,
mmu-miR-1960, mmu-miR-1961, mmu-miR-1966-5p, mmu-miR-1968-5p, mmu-miR-196a-5p, mmu-miR-196b-5p, mmu-miR-1970, mmu-miR-1971, mmu-miR-1981-5p, mmu-miR-1983, mmu-miR-199a-5p, mmu-miR-19a-3p, mmu-miR-19b-3p, mmu-miR-1a-3p, mmu-miR-1b-3p, mmu-miR-1b-5p, mmu-miR-200a-3p, mmu-miR-200b-3p, mmu-miR-200c-3p, mmu-miR-202-3p, mmu-miR-203-3p, mmu-miR-203-5p, mmu-miR-204-5p, mmu-miR-205-5p, mmu-miR-206-3p,
mmu-miR-207, mmu-miR-208a-5p, mmu-miR-20a-5p, mmu-miR-20b-5p, mmu-miR-210-3p, mmu-miR-210-5p, mmu-miR-211-5p, mmu-miR-212-3p, mmu-miR-212-5p, mmu-miR-2136, mmu-miR-214-3p, mmu-miR-216a-5p, mmu-miR-216b-5p, mmu-miR-217-5p, mmu-miR-21a-3p, mmu-miR-21a-5p, mmu-miR-22-3p, mmu-miR-221-3p, mmu-miR-222-3p, mmu-miR-223-3p, mmu-miR-224-5p, mmu-miR-23a-3p, mmu-miR-23a-5p, mmu-miR-23b-3p, mmu-miR-24-3p,
mmu-miR-25-3p, mmu-miR-26a-1-3p, mmu-miR-26a-5p, mmu-miR-27a-3p, mmu-miR-27b-3p, mmu-miR-28a-5p, mmu-miR-28b, mmu-miR-28c, mmu-miR-290a-3p, mmu-miR-290a-5p, mmu-miR-291a-3p, mmu-miR-291a-5p, mmu-miR-291b-3p, mmu-miR-291b-5p, mmu-miR-292a-3p, mmu-miR-292a-5p, mmu-miR-294-3p, mmu-miR-295-3p, mmu-miR-296-3p, mmu-miR-297a-5p, mmu-miR-297b-3p, mmu-miR-297b-5p, mmu-miR-297c-5p, mmu-miR-298-5p, mmu-miR-29a-3p,
mmu-miR-29b-1-5p, mmu-miR-29b-2-5p, mmu-miR-29b-3p, mmu-miR-29c-3p, mmu-miR-301a-3p, mmu-miR-301b-3p, mmu-miR-302a-3p, mmu-miR-302b-3p, mmu-miR-302c-3p, mmu-miR-302d-3p, mmu-miR-3057-3p, mmu-miR-3057-5p, mmu-miR-3058-5p, mmu-miR-3059-5p, mmu-miR-3060-3p, mmu-miR-3061-3p, mmu-miR-3062-5p, mmu-miR-3064-3p, mmu-miR-3064-5p, mmu-miR-3065-5p, mmu-miR-3066-5p, mmu-miR-3067-5p, mmu-miR-3069-3p, mmu-miR-3071-5p, mmu-miR-3072-3p,
mmu-miR-3073a-3p, mmu-miR-3073a-5p, mmu-miR-3074-1-3p, mmu-miR-3074-2-3p, mmu-miR-3074-5p, mmu-miR-3076-5p, mmu-miR-3077-3p, mmu-miR-3078-5p, mmu-miR-3079-5p, mmu-miR-3081-3p, mmu-miR-3082-5p, mmu-miR-3084-3p, mmu-miR-3085-3p, mmu-miR-3086-3p, mmu-miR-3087-3p, mmu-miR-3088-3p, mmu-miR-3089-5p, mmu-miR-3090-3p, mmu-miR-3090-5p, mmu-miR-3092-3p, mmu-miR-3093-3p, mmu-miR-3093-5p, mmu-miR-3094-5p, mmu-miR-3095-3p, mmu-miR-3095-5p,
mmu-miR-3097-3p, mmu-miR-3098-3p, mmu-miR-3099-3p, mmu-miR-30a-5p, mmu-miR-30b-5p, mmu-miR-30c-5p, mmu-miR-30d-5p, mmu-miR-30e-5p, mmu-miR-31-5p, mmu-miR-3100-3p, mmu-miR-3100-5p, mmu-miR-3102-3p, mmu-miR-3102-5p, mmu-miR-3103-3p, mmu-miR-3104-3p, mmu-miR-3105-5p, mmu-miR-3106-5p, mmu-miR-3108-5p, mmu-miR-3110-5p, mmu-miR-3113-5p, mmu-miR-32-5p, mmu-miR-320-3p, mmu-miR-320-5p, mmu-miR-322-5p, mmu-miR-323-5p,
mmu-miR-324-3p, mmu-miR-324-5p, mmu-miR-325-3p, mmu-miR-328-3p, mmu-miR-329-3p, mmu-miR-329-5p, mmu-miR-33-3p, mmu-miR-33-5p, mmu-miR-331-3p, mmu-miR-335-3p, mmu-miR-335-5p, mmu-miR-337-3p, mmu-miR-338-3p, mmu-miR-338-5p, mmu-miR-339-5p, mmu-miR-340-5p, mmu-miR-342-3p, mmu-miR-343, mmu-miR-344-3p, mmu-miR-344c-3p, mmu-miR-344d-3p, mmu-miR-344e-3p, mmu-miR-344f-3p, mmu-miR-344f-5p, mmu-miR-344g-5p,
mmu-miR-345-3p, mmu-miR-346-3p, mmu-miR-3470a, mmu-miR-3470b, mmu-miR-3471, mmu-miR-3473a, mmu-miR-3473b, mmu-miR-3473c, mmu-miR-3473d, mmu-miR-3474, mmu-miR-3475-3p, mmu-miR-34a-5p, mmu-miR-34b-5p, mmu-miR-34c-5p, mmu-miR-351-5p, mmu-miR-3572-3p, mmu-miR-362-3p, mmu-miR-362-5p, mmu-miR-363-3p, mmu-miR-363-5p, mmu-miR-365-3p, mmu-miR-367-3p, mmu-miR-369-3p, mmu-miR-370-3p, mmu-miR-374b-5p,
mmu-miR-374c-5p, mmu-miR-375-3p, mmu-miR-376c-3p, mmu-miR-377-3p, mmu-miR-378a-3p, mmu-miR-378b, mmu-miR-380-3p, mmu-miR-381-3p, mmu-miR-382-3p, mmu-miR-382-5p, mmu-miR-384-3p, mmu-miR-384-5p, mmu-miR-3965, mmu-miR-3966, mmu-miR-3970, mmu-miR-3971, mmu-miR-409-3p, mmu-miR-409-5p, mmu-miR-410-3p, mmu-miR-410-5p, mmu-miR-411-5p, mmu-miR-412-3p, mmu-miR-421-3p, mmu-miR-425-5p, mmu-miR-429-3p,
mmu-miR-431-5p, mmu-miR-432, mmu-miR-433-3p, mmu-miR-434-3p, mmu-miR-448-3p, mmu-miR-448-5p, mmu-miR-449a-5p, mmu-miR-449b, mmu-miR-449c-5p, mmu-miR-450b-3p, mmu-miR-450b-5p, mmu-miR-451a, mmu-miR-452-3p, mmu-miR-452-5p, mmu-miR-453, mmu-miR-455-5p, mmu-miR-463-3p, mmu-miR-466a-3p, mmu-miR-466a-5p, mmu-miR-466b-3p, mmu-miR-466b-5p, mmu-miR-466c-3p, mmu-miR-466c-5p, mmu-miR-466d-3p, mmu-miR-466d-5p,
mmu-miR-466e-3p, mmu-miR-466e-5p, mmu-miR-466f, mmu-miR-466f-3p, mmu-miR-466f-5p, mmu-miR-466g, mmu-miR-466h-3p, mmu-miR-466h-5p, mmu-miR-466i-3p, mmu-miR-466i-5p, mmu-miR-466j, mmu-miR-466k, mmu-miR-466l-3p, mmu-miR-466l-5p, mmu-miR-466m-3p, mmu-miR-466m-5p, mmu-miR-466n-3p, mmu-miR-466n-5p, mmu-miR-466o-3p, mmu-miR-466o-5p, mmu-miR-466p-3p, mmu-miR-466p-5p, mmu-miR-466q, mmu-miR-467a-5p, mmu-miR-467b-5p,
mmu-miR-467c-5p, mmu-miR-467d-5p, mmu-miR-467e-5p, mmu-miR-467f, mmu-miR-467g, mmu-miR-467h, mmu-miR-470-5p, mmu-miR-471-3p, mmu-miR-483-5p, mmu-miR-486a-5p, mmu-miR-486b-5p, mmu-miR-487b-3p, mmu-miR-488-3p, mmu-miR-490-3p, mmu-miR-491-5p, mmu-miR-493-3p, mmu-miR-494-3p, mmu-miR-495-3p, mmu-miR-497a-5p, mmu-miR-499-5p, mmu-miR-501-5p, mmu-miR-503-5p, mmu-miR-504-5p, mmu-miR-509-5p, mmu-miR-5098,
mmu-miR-5101, mmu-miR-5103, mmu-miR-511-3p, mmu-miR-511-5p, mmu-miR-5110, mmu-miR-5114, mmu-miR-5116, mmu-miR-5119, mmu-miR-5120, mmu-miR-5123, mmu-miR-5125, mmu-miR-5126, mmu-miR-5127, mmu-miR-5128, mmu-miR-5129-5p, mmu-miR-5133, mmu-miR-5135, mmu-miR-532-3p, mmu-miR-532-5p, mmu-miR-539-3p, mmu-miR-539-5p, mmu-miR-541-5p, mmu-miR-542-3p, mmu-miR-543-3p, mmu-miR-544-3p,
mmu-miR-544-5p, mmu-miR-546, mmu-miR-568, mmu-miR-574-5p, mmu-miR-582-3p, mmu-miR-582-5p, mmu-miR-590-3p, mmu-miR-592-5p, mmu-miR-599, mmu-miR-615-5p, mmu-miR-6365, mmu-miR-6380, mmu-miR-653-5p, mmu-miR-664-3p, mmu-miR-665-3p, mmu-miR-668-3p, mmu-miR-669a-3-3p, mmu-miR-669a-3p, mmu-miR-669b-5p, mmu-miR-669c-3p, mmu-miR-669c-5p, mmu-miR-669e-5p, mmu-miR-669f-3p, mmu-miR-669g, mmu-miR-669h-3p,
mmu-miR-669i, mmu-miR-669j, mmu-miR-669k-3p, mmu-miR-669m-3p, mmu-miR-669m-5p, mmu-miR-669n, mmu-miR-669o-3p, mmu-miR-669o-5p, mmu-miR-670-5p, mmu-miR-673-3p, mmu-miR-673-5p, mmu-miR-674-5p, mmu-miR-675-3p, mmu-miR-676-3p, mmu-miR-676-5p, mmu-miR-677-5p, mmu-miR-679-3p, mmu-miR-680, mmu-miR-682, mmu-miR-683, mmu-miR-684, mmu-miR-686, mmu-miR-687, mmu-miR-688, mmu-miR-690,
mmu-miR-6901-3p, mmu-miR-6902-3p, mmu-miR-691, mmu-miR-6913-3p, mmu-miR-692, mmu-miR-693-5p, mmu-miR-6934-3p, mmu-miR-694, mmu-miR-695, mmu-miR-698-3p, mmu-miR-7013-3p, mmu-miR-702-3p, mmu-miR-7028-3p, mmu-miR-703, mmu-miR-7036a-3p, mmu-miR-7052-3p, mmu-miR-706, mmu-miR-7073-3p, mmu-miR-708-5p, mmu-miR-709, mmu-miR-712-5p, mmu-miR-717, mmu-miR-721, mmu-miR-7211-5p, mmu-miR-7214-5p,
mmu-miR-7234-5p, mmu-miR-741-3p, mmu-miR-742-3p, mmu-miR-743a-3p, mmu-miR-743b-3p, mmu-miR-758-3p, mmu-miR-759, mmu-miR-760-3p, mmu-miR-761, mmu-miR-764-3p, mmu-miR-764-5p, mmu-miR-7a-1-3p, mmu-miR-7a-2-3p, mmu-miR-7a-5p, mmu-miR-7b-5p, mmu-miR-802-5p, mmu-miR-804, mmu-miR-8106, mmu-miR-871-5p, mmu-miR-875-3p, mmu-miR-876-3p, mmu-miR-876-5p, mmu-miR-877-5p, mmu-miR-878-3p, mmu-miR-880-3p,
mmu-miR-881-3p, mmu-miR-882, mmu-miR-9-5p, mmu-miR-92a-2-5p, mmu-miR-92a-3p, mmu-miR-92b-3p, mmu-miR-93-5p, mmu-miR-96-3p, mmu-miR-96-5p, mmu-miR-98-5p, mmu-miR-99a-5p, mmu-miR-99b-5p
